Set: mifepristone
Species: Homo sapiens
Database: Enrichr library DSigDB
Set type: genes related to a drug: targets, kinase assay hits, perturbation signatures and literature links
Resource: http://tanlab.ucdenver.edu/DSigDB/DSigDBv1.0/

Genes (31):
MPHOSPH8, SIGMAR1, ESR2, ESR1, PGR, ABCB1, NR1H4, TDP1, NR3C1, CBX1, MLLT3, EHMT2, CYP19A1, GNAS, KDM4A, BAZ2B, PPARD, PPARG, NPSR1, TP53, OPRK1, ADRA2B, MTOR, NR3C2, NFE2L2,
OPRM1, PREPL, MCL1, AR, DRD1, FYN
